Organism: Candida albicans SC5314
Source: Gene Ontology annotations
Aspect: cellular component
Evidence codes: IBA biological aspect of ancestor

Genes annotated directly (1):
- TIM13 (protein translocase subunit): part of, IBA

GO term: mitochondrial intermembrane space chaperone complex
mitochondrial protein-containing complex localised in the mitochondrial inner membrane space that chaperones proteins to the TIM22 complex for insertion into the mitochondrial inner membrane.
Identifier: GO:0042719
Synonyms: small TIM complex
Parent terms: is a mitochondrial protein-containing complex; part of mitochondrial intermembrane space
